Gene set: 18508997-Table4b
Species: Homo sapiens
Database: Enrichr library GeneSigDB
Study: PMID:18508997
Set type: gene signatures transcribed from tables of published papers
Resource: https://pubmed.ncbi.nlm.nih.gov/22110038/

Genes (13):
SBNO1, GRK3, ARPC4, SRPK2, ZNF331, TXK, ORC1, TAF1B, NCOA5, CLDN18, DLD, ZNF677, C1QTNF7
